Organism: Rattus norvegicus
Source: miEAA, GO Annotations indirect mature

microRNAs (9):
rno-miR-124-3p rno-miR-190a-5p rno-miR-29a-3p rno-miR-30a-5p rno-miR-30c-5p rno-miR-338-3p rno-miR-34a-5p rno-miR-383-5p rno-miR-9a-5p

microRNA set: axon development (GO:0061564)
